Organism: Homo sapiens
Source: Harmonizome dataset Reactome Pathways 2014
Set type: pathway

Genes (18):
- TUBB4A (tubulin beta 4A class IVa)
- TBCB (tubulin folding cofactor B)
- TUBA3C (tubulin alpha 3c)
- TBCE (tubulin folding cofactor E)
- TBCD (tubulin folding cofactor D)
- TUBB2A (tubulin beta 2A class IIa)
- TUBA1A (tubulin alpha 1a)
- TUBA1C (tubulin alpha 1c)
- TUBB3 (tubulin beta 3 class III)
- TBCC (tubulin folding cofactor C)
- TUBA1B (tubulin alpha 1b)
- TBCA (tubulin folding cofactor A)
- TUBB6 (tubulin beta 6 class V)
- ARL2 (ARF like GTPase 2)
- TUBB4B (tubulin beta 4B class IVb)
- TUBB1 (tubulin beta 1 class VI)
- TUBA4A (tubulin alpha 4a)
- TUBB2B (tubulin beta 2B class IIb)

Gene set: Post-chaperonin tubulin folding pathway
Completion of folding of alpha- and beta-tubulin; takes place subsequent to chaperonin-mediated partial folding; mediated by a complex of folding cofactors. (Gene Ontology, GO_0007023)
Link: http://www.reactome.org/PathwayBrowser/#/R-HSA-389977
